STK32A (serine/threonine kinase 32A)
Homo sapiens, KEA3, PhosphoNetworks.rawKSI library

Content: substrates found on protein microarrays (PhosphoNetworks)

Substrates (94):
CSTF2T NOC2L RXRG HCLS1 PPP1R13L ZNF397 PPP2R5D ZBTB18 MAP3K7CL THUMPD1 SSBP4 GTF2B ZNF35 GPBP1L1 CSAG2 MLX AGER MT-CO1 CRIP2 ZYX PRKACB LUZP1 NCBP2 DDX39A CNOT6
DSE XRCC4 SET LDOC1 ZNF692 NSUN5P1 BFAR WWP1 TLE2 STUB1 MAGEB6 CHEK2 MAGEA12 ETV7 TTF2 PMS2P3 MDFI NRIP2 LIG1 CCDC25 MYRF ZHX1 TFPT TCEAL6 ADIPOR2
GNA12 VAMP3 VAMP4 CSDE1 NAP1L5 TERF1 ZCCHC8 CBX1 THOC1 MDM4 HIRIP3 ATF6 SFMBT1 EIF4H CDK9 ZNF25 RBM17 XPA POLR1D STIP1 ZBED1 CHGB PRNP GADD45A ZFYVE1
PSMC3 CCM2 ARFGAP2 RIPK3 HAGH CAND1 TSPYL3 MAX LZTFL1 RNF114 MBNL3 PHAX LINC00471 CEP43 MATR3 KLHL25 CSRP3 ANKS1A SUMO1
